ZMIZ1 (part 1 of 4)
Homo sapiens, Harmonizome dataset ENCODE Transcription Factor Targets

zinc finger, MIZ-type containing 1. This gene encodes a member of the PIAS (protein inhibitor of activated STAT) family of proteins. The encoded protein regulates the activity of various transcription factors, including the androgen receptor, Smad3/4, and p53. The encoded protein may also play a role in sumoylation. A translocation between this locus on chromosome 10 and the protein tyrosine kinase ABL1 locus on chromosome 9 has been associated with acute lymphoblastic leukemia. [provided by RefSeq, Mar 2010] (NCBI Entrez Gene Database, 57178)

Link: http://www.ncbi.nlm.nih.gov/gene/57178
Set type: transcription factor
Association: target gene-transcription factor associations by binding of transcription factor near transcription start site of gene
Measurement: transcription factor DNA-binding by ChIP-seq

Genes (10898):
CEP170B, EEF2, OSBPL9, SP140, TMEM160, LARS1, THAP3, CCDC15, MKRN2, C1orf54, SLC35E2A, MRPS18A, SERTAD1, ODAD1, COG5, ANKH, GSTO1, MTHFSD, NOL9, MVB12A, NBEAL1, PRDM10, STARD6, CCS, BOLA2,
RTN4RL2, SUZ12, C1R, TMSB4X, NYAP1, CORO1A, PPM1A, SULT2B1, SERINC1, AVPI1, PHF8, SNX18, ITGAL, LSM10, HTR1E, C6orf120, DENND1B, SEPTIN1, CCNJ, BLVRA, C1orf53, SMG6, PRKN, TAF1D, MAPK8IP3,
TENT5B, DCAF4L2, SHF, LAPTM5, RPS15, MIR141, ELK3, GUSBP1, FDFT1, ADPGK, HSF2, DUS1L, CEP152, MIR3614, EIF3L, PDLIM1, GNPAT, TMEM121, MCTS1, RPS19, IQCK, MAP3K4, MARCHF7, ELOVL6, LMF1,
PNMT, TEX14, MPZ, MSRB2, CHMP2B, NT5C3B, GPAT3, PIGU, NCAPH, SRP19, EPOR, NALF1, ATF3, MIR212, GNB2, ATF7, PLD1, TAB1, LOC391322, TAF1, IQCH, SAFB, ABCF3, MAPKAPK5-AS1, CA9,
RBM4B, SNORD52, H2AC21, PRORSD1P, ADAMTSL4, POLR2C, KCNA7, ADTRP, ANGPTL6, SPA17, TARBP2, OTUB1, DHCR7, MAPKAP1, CHP2, MIR1282, SPCS1, EIF2D, BICD2, NRN1L, C5orf34, SPTY2D1, H4C11, TBC1D32, SSBP3,
MRPS15, FBXO24, EFEMP2, PTCH1, ANKRD37, NPM3, ABHD14B, GOLT1B, PLAA, PRKCZ, TEN1, PMM2, EPB41L4A, CIT, MAN1A2, SAP130, RHOA, MRPL47, ACAP2, RAB30, CTPS1, IFT25, LRWD1, ARHGAP18, OSGEPL1,
POLH, MIR3678, CHMP4A, SBDSP1, GNAZ, HAS3, FBXO11, KIF4A, DMAP1, LOC100507373, GOLGA8B, MIR193B, EARS2, CHPT1, CLSTN1, STAU2, MIR4733, QSOX1, FITM2, ANXA4, F8A1, STK38, TMEM82, CKAP2L, AKT1S1,
SDAD1, TRAF5, TMEM164, GPC5, DESI2, ANP32E, PLAG1, CCDC50, LOC145845, CACNG3, SLC26A6, TBXAS1, RARA, ATG13, LRRC71, CCNO, CCNQP1, PRKCB, MIEF1, FGGY, CPAP, ARPC2, THRA, CAPS2, SSR2,
IRX5, LETM1, TMBIM6, ACBD4, MAGEA12, SLC37A3, CSPP1, HNMT, MTMR10, PTCD2, ARFGAP2, ELL3, PTPRJ, SOAT2, SENP8, PCID2, PPA1, ALKBH7, SYT14, NDOR1, CCPG1, PHTF2, TADA1, AMD1, HAUS3,
HLA-DRB5, SNORD44, PPFIBP2, BAGE3, BCL7B, DYNLRB2, CALCB, HOXC5, SVOP, SELENOH, TIAL1, MTIF3, QRSL1, PON2, GALNT2, TMEM38B, RALBP1, SNX10, MAP4K5, ATP5IF1, R3HCC1L, ERVK13-1, NUCB2, IFRD1, MED20,
SNORA70, RXYLT1, RTL8C, GCH1, HNRNPM, NDUFAF3, RAP1GDS1, PRKCSH, MIR4420, BRMS1L, PRPF31, DCAF16, HSD3B7, MCM3AP, BTBD17, PFKM, SNORD54, HELLS, MCM3AP-AS1, CAMK2D, ERGIC2, CEP89, TMEM208, SEC22B, TICAM2,
BEND6, KPNA3, PMS2P5, DPH2, PCGF3, PAPOLA, NUDT13, AGBL3, MRPL50, PACRG, SPEN, CSF3, PCCA, MED31, TMEM70, AACS, MIR3936HG, CCNB2, DLEU2, KCNK1, SH3YL1, PRKCA, RASGRP4, SUPT3H, PRUNE1,
FBXO44, DHX37, NOCT, B3GNT9, FAM111A, SPN, PLEC, PMPCA, HIBADH, ARHGEF16, NUP85, MAPKAPK3, LOC100130417, MRPL55, SNAPC3, TOMM34, PPOX, CIZ1, CLCF1, SNORD58A, KCNJ6, SCARB2, INKA1, ITGB3BP, CCDC169-SOHLH2,
PLPP6, BOLA3-DT, DDX52, MEIOB, COX19, PXYLP1, PSMA5, TPCN1, CAV2, DIXDC1, HDAC8, ACSS2, SLC25A40, MIR424, TBR1, RAB4A, TIFA, FTL, H3C11, RABGGTA, SLC7A6OS, COA4, GALNT10, RNLS, DHX34,
TNFAIP2, DHRS12, RABL3, ATP5PO, SLC6A5, PLA2G15, THUMPD3, SLC25A23, CCDC12, RCOR1, HDGFL3, ELAC1, FNBP1L, LITAF, SNORA20, CRTC2, RPP40, GTPBP10, TAF6L, H1-10-AS1, CCDC17, CBFA2T2, GDF1, CXorf38, SUCLA2,
RAD51AP1, LENG1, PKHD1L1, RNASEL, MPC2, SCN1B, PPP3CB, CEP135, RFXANK, MDC1, ANKRA2, ACVR2B, MIR591, SF3A1, RAB8A, MIR3687-1, PNPLA8, TMEM115, EIF6, KCNRG, EPSTI1, CDK16, NOP14-AS1, CAMTA1, NEK7,
SALL3, MIR3913-2, SNORD57, BSCL2, CDKN1C, INO80C, ADGRF3, CHLSN, CRACR2B, NEK1, NUDT22, KARS1, IGF2R, FXN, MRPL54, NRM, PGC, HMGB2, NDUFB5, PDS5B, SUDS3, ACOT8, LRCH3, FAR1, ATP7B,
PHLDB1, DBF4B, SELENOO, DPCD, SNAPC1, OSGEP, ALDH3B1, SWT1, COA7, AKAP8L, MORF4L1, SAR1A, GTPBP3, KCNJ8, AHCTF1, ARF6, CMKLR1, MOCS1, ARHGAP26, H3C10, RASA2, CMTR1, CTSB, PRPSAP2, AIP,
KLKP1, SSR4, NAA38, SUV39H1, LCMT2, PTS, LRR1, SNORA50C, RBMS2, BCL2L2-PABPN1, CTSL, CALCRL, PIGT, ADCK5, GABARAPL1, NPHP1, LOC100506801, ALYREF, CNTROB, SYT11, RPS26, QPCTL, ANKRD36, LATS2, ILF3,
RHOG, CSNK2A2, SPR, CDK5RAP2, ATP6V1F, PDLIM4, COQ10B, TESMIN, KYAT1, SEC23A, KCNMB3, MSANTD4, CA8, ARSK, LAMC1, KIF3A, KIAA2013, RPP14, ACSL3, TGFB2, GUCD1, LOC286059, TCP11, MRTFB, IFITM1,
MYL4, MKKS, MYO9B, LOC401052, BPGM, SMAD2, AP2A1, PCBP1, RALGDS, FASN, C19orf25, CHAC1, SYNJ2, SFMBT1, MIR3175, DZANK1, TARS2, CBLL1, RPL11, RP2, PGRMC1, OSCAR, FBXL17, BLOC1S3, MAN1C1,
TMEM86A, ROR2, SCFD1, SNORD60, C1RL, CRELD2, RPN2, HECTD4, SP5, TENT5A, PIF1, HINT2, CYP26A1, KCNAB3, SOCS5, GGN, MIR4707, TM4SF19, CHP1, ERI2, DUSP16, IL36B, OGA, MIR4479, NOP9,
MIR4276, CORO7, NSUN2, SEC16B, PIAS1, DNAJB1, SPC24, LIPT2, KAT6A, ADNP2, CRBN, IFTAP, CTNNAL1, ALG13, RNF40, BDNF-AS, PEX26, MIR93, FBXO4, ABRAXAS1, TMED7-TICAM2, NSUN5, TBX3, PKM, PTBP3,
HOXB4, ACSL5, RBPJ, DYNC1I2, SMG7-AS1, GON4L, LDAF1, BAGE, TNFAIP3, NUDT16L2P, EIF2B4, C11orf65, EEF2KMT, HSH2D, H2AZ2, RFWD3, EDEM2, LPCAT2, RNF213, TIMM22, TMEM209, DDIAS, BAGE4, TNK2, CIRBP,
RNPEPL1, H6PD, STEAP1, PHETA1, FGFR1OP2, DCXR, RPL37, MALT1, SLC66A2, DGKZ, PRSS27, RNF43, CCDC59, CNTNAP1, TNNI2, SDHA, PSMA3-AS1, ARGFXP2, IL6ST, CD274, SHBG, HGS, SMC5, POR, MLYCD,
FAM168A, SERINC3, P2RX6P, SIX1, MIR4505, MAP4K1, LIN28B, DYNLT2, EMP2, PTPRU, DCTN2, MFSD2B, MEPCE, RPS8, NDUFA12, BCL2, CEP192, CCNL1, CA2, RIN1, TRMO, ABITRAM, FBXO48, PLXNA3, LOC389247,
INO80D, PRR14, PRPH, EIF2B3, GPX1, C22orf46P, DBNL, C1orf220, FAM219A, POLR3E, MRPS14, TMEM88, OTUD5, LINC00235, GARIN1A, GIPR, STX4, ACADVL, IL11RA, CTSZ, GPR132, MRPS6, EZH2, PAK4, SLC25A1,
DARS1, CRYZ, KDM5A, ARMC1, DPM2, STIM2, TBC1D8B, MAP3K14, BCL2L11, IRAG2, GRN, RPAIN, ACP2, HERPUD2, ACTN4, MXD3, H2BC3, PSME3, RSBN1L, CSAD, SETD7, ANGEL2, L1CAM, GADD45B, NET1,
SHMT2, CBX2, PDLIM5, NAGLU, LMTK3, E2F4, PDE4DIP, ADAR, BLCAP, HUS1B, CMSS1, DISP1, KDM2B, MIR2110, GK, STAM, CHMP4B, ATP6V1E1, MIR4779, ECSIT, NASP, DSCR8, ACD, RNU12, LOC100287015,
EIF4A1, TIGD4, ANKRD26, LSM3, EXT1, GCHFR, PDIA6, SLC25A33, PIAS4, PRMT7, PSMB8, TMEM223, MARF1, ARK2N, SLC12A4, CPQ, EMC3, SEC24B, MCCD1, ANKRD2, SEPT5-GP1BB, GNG5, FCGR2A, ACTB, NCOA3,
B3GNT5, CERS5, MT2A, LEPR, SMIM13, GATA1, SMNDC1, ECHDC1, AFTPH, QSER1, SUB1, NFATC3, BBS5, HPS3, RCCD1, KMT2B, PDCD10, CORO1C, CCDC83, GABBR2, PTPA, SPINK4, CHM, LRRC1, TMEM256-PLSCR3,
PTPRM, TPK1, ARF1, FERMT3, IRF2, DTWD1, SLC39A8, STK4, AIFM1, ACSL1, CNBP, DCTN1, RPL23AP7, PDZD9, CISD3, SARNP, MLH1, CFAP45, SKA1, SPTSSA, ABTB1, ROPN1L, MCRIP2, INTS13, DNLZ,
LSM4, TM4SF19-DYNLT2B, AGGF1, RER1, N4BP1, SNX8, PEAR1, PAQR3, PTP4A2, CHMP4C, RARS2, KLHDC4, DGCR6, BAIAP2L1, GTF2E1, FAM227B, SFXN5, FOXG1, POGLUT3, RAB11B, KLF5, PLEKHG4, CIMAP3, SFI1, SLC16A5,
KDM7A, APBA3, RFC4, LOC652276, DUSP4, MAP7, C11orf91, ACTL6B, LOC400927, SIK3, FANCM, TBL2, MAST3, DNAJB9, MYO19, MIGA1, MIR3928, ATP5F1C, B4GALT4, SNHG9, NCAPG2, NRROS, HSD17B14, CXXC1, PHLDA3,
RPL36, GOT1, PGD, TPX2, MCAM, FAM218A, IL23A, ANKS6, FLI1, TGS1, DHX40, CYB5D1, TPRN, FSD1L, SH2B3, CLEC2D, MID1IP1, MIR4767, PCYT1A, LRRK1, NKX3-2, CILP, GYPB, SPMAP1, STX1A,
PATZ1, KRABD4, ISG15, PHOSPHO2, CARD8-AS1, GATA6, EBPL, SLC44A1, MED23, LHX3, EXOC6, PBRM1, DCAF7, AGFG2, SNORA69, KLHDC8B, PREX1, TMEM243, CENPK, H2AC14, ARRDC3, ANAPC13, TBC1D12, SNORA62, MYCBP,
FAM181B, MIR3646, RNF7, TM9SF3, SCRT1, EEFSEC, ARFRP1, CEP68, CTNNBL1, POMT2, SPACA9, DGKD, KLF1, CHTOP, SPECC1, FCRLB, PGS1, MRE11, LYSMD1, BOLA3, CHD2, SLC33A2, GNB3, RUBCNL, CEBPE,
PDF, LOC100507346, THADA, LRP12, CLTA, E2F2, FAM167B, NAT8B, JAGN1, CDK10, ACY1, KIZ, KCNJ18, ABCB7, AP4B1, SP110, MRPS34, ADK, GRK5, SMC4, MAGED1, LONRF3, C5orf15, RPL29, PRDX2,
CIB1, MAPKBP1, RYBP, H4C3, NTHL1, PTK6, TK1, CEBPG, SRPK1, RABGEF1, EIF4H, NOC3L, SNORA71B, NMUR1, SND1, PLEKHM3, FNIP1, CDC14A, SEH1L, MIR3199-1, ADM, IL4, MINPP1, VCF1, RTN2,
MSX1, CDC25C, GPR107, SNRPB2, PTPN6, CHORDC1, SNORD73A, EIF3D, MTNAP1, TNFRSF13B, DCTPP1, PSMB9, SUPT16H, ERC1, DNPEP, KASH5, SIRT1, MRPL36, RAB5C, SHQ1, AQR, MIR3143, SLC16A6, FEN1, CCDC24,
LRRC59, MIR130B, TBL1X, RSPH14, ACY3, PSMB4, CPNE5, NRTN, POLR2B, DEPDC7, HELB, HABP4, P4HB, BZW1, ENO1-AS1, HIC2, MIR4252, ATP6V1D, BMP8A, SKAP2, FAM174C, SNORD86, GNB1L, MAFG, SYN1,
MOSPD2, KIF17, LOC100130950, RNF113A, AFDN, TEAD2, PLEKHB2, MKRN1, CYB561A3, IRAK4, FLYWCH1, DDX11L2, SPIN4, PSMA1, MESD, PYDC1, SP2, SNORD10, C20orf173, GPATCH1, RSRP1, GIPC1, CHST11, NME3, TATDN1,
SOCS6, PTPN9, HOXA1, SCRT2, AVIL, PRPF19, DHDH, ADAM9, FTSJ3, LINC01963, ARHGEF17, NR4A2, TRAPPC2L, ACTR3B, TP73, LOC389705, MIEN1, BRMS1, DOCK6, RPUSD4, PGM2L1, ANAPC16, RNF8, PNMA1, IL20RB,
DYRK1A, NAT8, TIGIT, GIGYF2, DUS2, SNHG15, CYP2R1, HSPA2, MIR92B, MIR661, NANOS1, MYO1E, MAP1LC3B2, TPI1, PPP3CA-DT, DYRK1B, MIR3131, TGFB1, INTS4, NFRKB, PGAP3, RAVER1, FAM162A, PRC1, GAMT,
EPS15, DUSP7, EXOSC10, ATP11A, CDAN1, SLC5A5, ELAPOR1, RNH1, ORC6, TRAPPC11, RTN4IP1, POLR2D, CEMP1, MIB1, ECI1, EPM2AIP1, IL6R, ALAS1, STING1, LPAR5, LOC283335, SQSTM1, C2CD3, AKR1E2, DECR2,
PRSS48, FGF22, TMEM41B, GLRX2, S100PBP, PTRH2, IPO5, MESP2, PPP6R2, ASH2L, ARHGAP22, DHRS4-AS1, SDF2, SNORA63, RIC8A, RCN1, NRDC, B4GALNT1, ACOX3, DLEC1, SLC36A4, IER5, MTHFD2L, TALDO1, BMPR2,
TIMM10B, TGOLN2, AP3M2, LGALSL, ATAD5, HMGB3, CCNK, MTPAP, ABLIM3, LRATD1, PEX14, PRNP, PRR11, CERS6, EMC10, MROH1, ARMC6, KXD1, KLHL30, GCN1, MBNL2, NECTIN2, LMO4, LOC100289361, ICAM1,
EFCAB9, DMRTC2, LOC100287042, ITPKB, TESK1, CCAR1, CLTCL1, GGNBP2, RGCC, LAMC3, MYC, PEX13, LOC100288842, HYAL3, LOC646862, FYRD1, C6orf62, TP53BP1, PANK1, FGF5, CCNI, GRINA, EIF2S3, TRAF3IP3, OAZ1,
CRYBB1, TAF9B, MBTPS2, CEP76, MIR4739, GOLGA5, MRPS12, TRAF3, RABIF, NPLOC4, KLF13, DOP1A, PHC2, BRWD3, POLR2F, EHD2, PLPP1, TLK2, AGO4, MIR22HG, ACTMAP, TIMELESS, AGTRAP, FOXP1, MFAP1,
FZD5, CENPS-CORT, RAB2A, NEK8, BECN1, FASTKD3, DPM1, PAN3, CCDC71L, ARID5B, PTGES2, STPG1, ILK, NEMP1, TOR1AIP1, CEP85L, ATP1B2, GORASP2, ARID5A, PPP4C, PKP4, COMMD7, MTF1, OGDHL, AP1S3,
APOBEC3B, FCF1, DENND6A, CNBD2, ANKRD40, ABHD3, CCND1, MIR181A2HG, RSRC2, RELN, NGRN, RBM14-RBM4, TAB3, MRPL13, KDM5B, ABHD14A-ACY1, RASGRP2, TMEM192, PHAX, PNPLA3, SPRED2, RCAN3, LRRC24, GALM, TOMM6,
NT5DC1, FAM50A, CDK11B, BCL6B, FBXO7, IL17RC, SNORA52, RBM27, ITGB1, MRPS33, FBXO46, PSPH, CA1, KLHL23, TARBP1, CD37, COQ7, TRAF3IP2-AS1, SNORA81, NAA40, PXMP4, IFT172, ERICH6, OCRL, IREB2,
TMX2-CTNND1, NECTIN1, QSOX2, PDE4A, HES4, NSMF, LOC642236, KCTD9, ABCA7, GYPA, MPHOSPH10, H1-1, FAM50B, MSL1, HDAC4, H3C4, PRKAR2A, DUT, SPMIP3, HSDL2, S100A2, AGPAT3, FZD3, MED6, ALG1,
SNORA71D, ABHD2, NCF2, INHA, MAP4, PITRM1, TMEM263, C11ORF48, IRF8, CSKMT, AK3, SETD5, FLVCR1-DT, TP53, LOC440028, DDAH2, FERRY3, SETD1B, COX7A2L, CTCFL, SEMA5A, MALAT1, GLO1, RBM15, RD3,
ATG10, TCHP, CLTC, MIR26A1, CHD8, MRPL48, MRPS9, AQP8, RPUSD2, DBP, SSRP1, H2BC5, MIR574, RBBP4, MDH2, TMEM25, PMS2, CUTA, EPRS1, MIRLET7D, SEC23B, EI24, PPP1R8, COPB1, GAPVD1,
ARMCX5, NEK11, LYL1, BCL7A, ATP5PF, OR5AU1, ATP8A2, TMEM17, ERCC6L, NDUFA8, MYCNOS, SLC7A11, HSCB, OIP5, LACTB2, NNMT, ITGB1BP2, KRT8, BARD1, TMA7, SLC9A8, ABR, NIPSNAP3B, TRIB3, PA2G4P4,
PPP1R7, LPCAT4, CLN3, TBP, MEX3B, DNAJC21, SEPTIN9, MIRLET7B, FSBP, MIR3918, MAN2C1, ATP5MG, RNF217, SYNGR2, TIGD6, SKIL, CLU, GLRA1, PYCR2, CELF6, MGA, RBM23, DDIT4, TAOK1, MMP19,
TPST1, SLC38A12, NAMPT, PROS1, HDAC2, CRY2, RINT1, KLHDC2, ECHS1, NIPSNAP2, TMEM127, ISCU, SRPK2, KAT5, RBIS, SENP2, SAE1, LSM6, EXD3, ST20-MTHFS, NAPRT, SFR1, LOC100132352, CPSF1, SNORD75,
NSDHL, FBXL5, GTF2F1, TEX30, GLIPR2, PALS2, CDH24, ETV3, MIR647, MCM9, SLC38A5, FAM241B, SETD6, RNF25, ANAPC7, IDI2-AS1, FUS, H2AC1, BAZ1A, NDC80, SCML2, SNORD49B, IFT43, CD2AP, CSTF2,
PRR12, COQ4, CACTIN, CTBP1-DT, KIF14, IK, DRC10, CCDC32, PDLIM7, SLC30A9, ATE1, GLYCTK, TOPBP1, MYBBP1A, BBS7, IFT140, SERTAD2, LSM2, MED21, SPTBN4, LAMTOR3, MND1, FSTL4, ATF5, MRPL39,
ESCO2, DNAAF11, RPS29, TNFRSF14, RUFY1, CARMIL1, NDUFS1, GNL3, MAPK11, PIN1, SNX24, TCP11L1, PDK3, CCDC61, RDX, TIMM23, MIR132, CASD1, MAPK6, ANKRD13C-DT, SLC13A3, NABP1, BRD8, TPP2, PRIM1,
MADCAM1, CALML4, CHAF1B, HMGA1, BTF3, SNX9, MIR4521, LNX1, ASAH2B, NUMA1, SHFL, LY75, RHOQ, OTUD7B, CSK, HIRIP3, SLC25A45, PAX5, GOLGA8A, MNX1, TEX264, TMCO2, DRG1, KIFC2, TGM2,
GSPT1, CRIM1, SLC49A4, RIN3, FKBPL, GTF2IRD2B, RNF166, MAIP1, SLC25A27, COX6A1, DSN1, ATAD2, RNF103-CHMP3, DUSP22, RPL21P28, GOLGA2, MIRLET7BHG, CRTC1, PYROXD1, BIVM, ENHO, SYNGR4, TRAF7, DMTF1, MGLL,
PRRG1, TFAP4, IKZF5, SORD, CEP295, TCAF1, PDE3B, HPDL, PLPPR3, KAT2B, CFAP263, TMEM94, TET1, PMM1, KLHL20, ABCA3, PRH1-PRR4, FIMP1, ITM2B, H4C2, PCOTH, H4C4, NHP2, SLC25A44, SRGN,
RPL7L1, PI4K2B, STUM, ACOT2, CDC25B, FHOD1, MRPL38, AIRN, ECI2, KBTBD8, TICRR, HOXC10, FAM135A, CENPM, DNASE1L1, TMEM74B, PYGL, FLNC, SNORD61, EFNB1, MAFA, LTBP1, MRPL16, SLC43A2, JMY,
GUSBP5, BTF3L4, EFCAB13, RAB4B, RFX7, SCAMP3, MTCH1, ASB7, ACSM1, RPL39, CROCC, RPF2, MTFR1L, SEMA6C, PRSS50, CHURC1-FNTB, B4GALT1, MAGEH1, COQ2, TRAF1, RAC2, MBD6, FMNL1, SLC14A1, LGALS8-AS1,
SAMD4B, SIAH1, GOLGA7, EXOC8, JUN, UQCC6, TBCA, LYRM9, MAPDA, SLC35B1, CGB2, AHDC1, SERINC5, INTS7, BID, TMEM14B, PEDS1, M6PR, KCNK5, MSI2, IMMP1L, MRPS31, MSH4, PRPF38A, B3GALT6,
CRELD1, CDR2, SAFB2, CSNK1G3, KDSR, RBMXL1, LOC93622, CCSAP, SLC26A2, APBB1, PLEKHA8P1, SART3, LOC441242, SCARNA2, PEA15, NUP155, DCUN1D2, ORMDL1, MIR148A, NPEPPS, ADGRE5, PPFIA1, RRM1, LOC730102, PAFAH2,
SSNA1, TOMM70, ERCC8, CFL1P1, ATF6B, MYO18A, CCDC66, ARPP19, LINC00239, CCDC40, NRBP1, NELFB, HOXB9, SERPINE2, ENDOV, PIP4K2C, BCAS2, GEMIN5, EIF3M, RSF1, SRSF3, EDRF1, TEAD1, LOC728752, TONSL,
ELP3, GEMIN7, SUPT4H1, ACYP1, TMOD3, RASAL2, CMC1, CGGBP1, MIRLET7I, CDC26, EFL1, PTRH1, FAM89B, PPP1R18, SMCR8, RUVBL1, GMDS, CCZ1B, TMEM198, SLC6A8, CNTD1, EIF1B, MRPL53, LOC285626, ILF2,
NAA25, EGR2, PARP3, GPBP1, MORN4, FPGT-TNNI3K, DDB1, MCM2, SRP9, AP4E1, DOCK8, CYFIP1, CCDC8, HTATIP2, DLK2, TMBIM4, PARN, LCORL, MIR1304, CLCN2, SLC60A2, FBXO6, HIPK2, TPD52L1, TNFRSF10A-DT,
ATP5MC1, CDC20B, KLHL17, SUMO2, ATP9B, RNF11, RBM12B, RNF182, RNU4ATAC, CCDC174, GALNS, SLC9A7, SNX30, STT3A, NOB1, PICALM, GBP3, IFT54, STAT5A, APOC1, HEXD, HNRNPA0, KHK, SLC25A6, POGK,
RBM7, MCM8, MCM5, PAK1, DRAM1, SLC25A19, GTF2E2, CNKSR3, LOC100505549, SLC9B1, SNORD79, FURIN, CS, SACK1G, NCDN, GALE, GOT2, AHSA1, SRBD1, QPRT, TMEM221, PPP2R5A, RRP1B, LIN9, INPP5F,
AS3MT, RBM3, HMGN5, RNASEK, RNF157, RPS25, KIF5A, ANG, CHCHD6, FHL3, NSMCE1, IAH1, CXorf65, RPS6KA1, SPATA4, FAH, BLM, EBP, AFG2B, SLAMF6, SLC52A2, ADPRH, RAPGEF6, RPS6KC1, SPCS2,
DENND5B, SPAG8, ACVR2A, IDH3B, RIT1, ADISSP, SNORD32A, AUNIP, HADH, SNORD78, ACADS, BAHCC1, C1S, SNRPC, HACD1, KRTAP10-6, MTRES1, H3C1, GCC2, IRAG1-AS1, SNORD15A, DENND4B, CMPK1, MIR1915, IDNK,
NDUFA13, SETD4, MED28, DCAF8, MAF1, PPP2R1B, RAB1A, SNORD48, GFI1B, CUX1, MIR4470, RBM19, MIR648, OPN3, TOP1MT, CSRP2, KIF24, SNORA56, PTENP1, GNAI2, RHEBL1, FARP2, RBMX2, ST3GAL3, BUB3,
RPN1, SNHG7, CHD1L, TMEM238, ADAMTS3, INSIG2, CD59, STX2, TNFRSF10A, ASXL1, PPP1R37, BHLHE41, KLHL22, IDUA, MOSMO, TMPRSS3, FRMD6, PTPN12, TBC1D24, SH3GLB1, DNAJB11, MYLK4, SEC63, CLK3, C1orf50,
LOC100268168, ACAD10, ALDH1B1, SOD2, CHST2, TSLIG2, ATG3, PACC1, NTMT1, TBC1D23, MTOR, EVI5, EREG, EEF1AKMT1, CA5B, GFOD2, SAP18, LOC344967, SEC23IP, ASTL, SLC4A7, MIR1260B, ATPSCKMT, APOOL, LOC100533997,
MIR4651, PLK4, NCKAP1, ABCA15P, CBR3, CTSH, CORO2A, RRN3P3, RUMY1, CXCL1, RUSF1, HSPA8, PINX1, PPIL3, HAPSTR1, PPM1G, NSUN4, HBEGF, AIDA, RRN3, REEP6, THUMPD1, TPRA1, SNHG29, HSP90AB1,
GRM8, BCKDK, LPIN1, HACD3, FAM161A, NDUFB2, EHMT2, RAB13, PLD3, S1PR2, RMRP, NGDN, POLD3, RNF115, E2F1, TAF7, MED17, DGKA, MCFD2, LAMTOR2, TIGD1, CIMAP1B, DUSP1, RETREG3, KIF1C,
PTGER3, MIR101-2, G3BP1, SCP2, BAG1, SMAGP, ABCB10, POLR3F, RFT1, NCAPH2, SEC61G, DEPDC1, CLIC1, SNAPIN, MLF1, PAXBP1, OSGIN2, SLC10A3, LOC100630918, HYKK, HYPK, COX20, RAB3GAP2, CAPZB, CHMP7,
MIR153-1, LOC100507217, LOC100506083, GNL3L, NEK5, CATSPER2, PLS1, SPIRE1, SMAD4, EP400, PPM1E, GORASP1, SFT2D1, CTDSPL2, SNHG10, LTBP3, NSL1, MIR612, HECA, NANP, MIR4492, KHDC1L, QTRT1, CA5BP1, RAB11FIP3,
FRA10AC1, CARD19, HSP90B1, FLJ42351, TMEM245, LIMS1, ERP29, HEBP1, FAM3A, CFAP20, GPS2, DNAL1, FBXL12, NOD1, HGSNAT, ACTR2, SPATA2, CBLB, LINC00092, ATP6AP1, TMPPE, RGS10, MYO1D, CCDC22, SERPINB9,
NPM1, IKZF1, CC2D1A, DDA1, CCND3, FNTB, TEAD3, KANSL1L, SLC25A25, RMI1, OR8G2P, SNORA26, CTBP2, MYH10, AP3M1, FBLN2, PDAP1, KIF11, TPRKB, PIK3C2B, SPSB1, ELOC, TDRG1, LMO1, MIR4727,
WASHC2C, MAF, SUN2, PHF19, FTX, KLK8, HCST, SEC16A, TNNC1, NINL, GCFC2, DCUN1D3, TADA2B, SRRD, DERL3, SMARCA5, NEFH, BNIP3, EIF1, SDCBP2, SLC18B1, CKS1B, EIF3E, THYN1, SNORA57,
IRS2, NDUFS6, PARP1, GINM1, PRPF8, ACTR10, RANBP2, ACKR3, SCGB1C1, APBB1IP, ARB2A, BRIP1, SMARCD3, MYLK-AS1, EEF1A1, PLEKHG2, HSF4, BPNT2, RNU6ATAC, CHRNA10, ERGIC3, AZIN2, PPP3CA, MAP4K2, PHKG2,
BCAM, SLC25A28, SAMM50, CASP8AP2, OTX1, C15orf62, PIGV, MLST8, FBRSL1, SHLD2, CMTM3, ATMIN, ADORA2B, SGF29, GFER, SPRY4, SMIM24, SUSD1, MKS1, SQLE, MCU, COPS2, ITPR3, METTL25B, ST3GAL5,
NRIP1, DOCK10, ACTR5, ACACA, GRB10, SLC35F2, ATRIP, STOML1, BAP1, ATR, PRR19, H2BC7, INTS5, ADSS1, COLGALT1, RPL13AP5, DLEU1, LOC100505795, NFKB1, ACSL4, CHD6, IDS, ROCK1, ADAMTS10, RWDD2A,
NCOA1, KLHDC7A, NIT1, GUSB, DAP3, DHRSX, TMEM8B, SLC11A2, BRD3OS, PCDHGA3, MIR146B, SHISA7, IGBP1, HMBOX1, MIR942, LTA4H, BBLN, RAB3A, CLCC1, SRRT, DUSP12, SPOPL, RNF139, NFE2, CENPH,
G0S2, TCOF1, GYPC, FAM32A, SNORA4, IDI1, PIGZ, CAMTA2, FBXW11, MICAL2, RNFT2, GUK1, DOCK9, NR2C2AP, COL8A2, GATAD2A, FAHD2A, C1orf174, COPS3, ELP6, ESYT1, GTPBP1, BPHL, LEF1, CYLD,
CRIPT, PSMC6, LTK, LARP1, RHBDL1, RNASE1, LOC286190, LOC100133091, SLC9A3-OT1, GPSM2, STK3, BUD13, PHYH, ACTN3, CHPF2, NADSYN1, NDUFAB1, CCT5, CHCHD5, PA2G4, LOC102288414, CTDSPL, MIR126, SLC39A14, DLL4,
RNF217-AS1, PCF11, MIR770, MOSPD1, NIPSNAP3A, MIR3913-1, CSTB, MSANTD3, MYO18B, L2HGDH, MIR4442, SLC25A51, DLGAP5, KHDRBS1, SCG3, CD9, FAM114A1, CLGN, TBC1D7, FIGLA, DUSP10, DLST, TBPL1, RNF34, TMEM126A,
LRRC20, LOC100128164, POLR3C, NXPH3, SPHK2, DCDC1, STX17, HNRNPA2B1, TPPP3, TP53RK, PGP, PRKAA1, RABGAP1L, HAX1, SLMO2-ATP5E, HSPE1, CPSF3, DBT, PRSS42P, RPL10A, MECOM, CENPE, POM121, GMCL1, PRRC2B,
KMT2C, MEF2A, AIFM2, SERBP1, MIR3188, CHST14, RRBP1, NENF, PUM1, RASIP1, RAPGEF1, EIF2A, S100P, RAB18, TERF1, SMURF2, HADHB, MTRF1L, TLCD5, CT55, CAPZA1, IARS1, CAPN15, LRRC57, TAOK2,
CDCA7, ZNRD2, SLAIN2, SCARNA17, ACTR8, MX2, IQCC, BCL6, MINDY4, PRELID1, ATP6V0E1, ABCA5, LINC00475, CACNB3, EIF2AK2, RNASE4, SCD5, RPA1, SERHL, SNORA75, LFNG, CDK13, SRPK3, ITSN2, KDF1,
LARP4B, EVI2B, THAP12, PRPF18, PHRF1, NPHP3-AS1, TNFRSF13C, CIP2A, COX18, PES1, CYRIB, MAK, PDP2, DNAJB12, CHAMP1, EGR1, MAML2, EOLA2, GPR108, HBE1, MMAA, STK40, DDHD1, NMT1, H2BC4,
PLEKHJ1, LOC554206, MELK, CCT2, CCNC, SLC2A4, HSPA13, H1-10, NUDT16L1, ATP2C1, MIR4322, ADSS2, TIMM13, HIP1R, NEMF, MSTO1, HTT, FRAT2, ADAM15, HNRNPA1P10, SNX29P2, CLPTM1L, FER, MCOLN1, PPARGC1B,
TMEM129, AGA, MIR4706, MIR4751, CHCHD7, AMMECR1, PUS10, AGER, MYPOP, EEF1E1, STAT6, STK25, TOR1AIP2, CAPN10, DHCR24, SUFU, TES, POLM, CD63, NGLY1, PSMB2, MXI1, DNAJC28, STRIP1, GATA3,
MIR1539, SMG8, REEP3, SELENOW, COL9A2, ERCC4, LRRC73, COMTD1, MOCS2, HERC4, ABTB2, KEL, HOXB6, HDAC7, LIAS, C9orf40, TBC1D10C, SPCS3, IMPDH2, EHBP1L1, BAGE2, LOC728730, LEAP2, PWP1, RICTOR,
IMP3, NOL7, ATG16L2, HCG25, SWAP70, LOC100507634, MLLT1, GTF3C4, HPF1, SLC67A2, BIRC3, PHF13, SNUPN, INPPL1, SPIB, IRAK1BP1, HAUS2, RSAD2, TMEM120B, CEP20, RAB21, MIR4687, SNORA40, SLC31A1, HAUS4,
IL10RA, GNPDA1, CHAC2, RIOK1, HIVEP1, REEP4, DOLK, EIF2B5, ST20, PEX5, CNDP2, CHRNB2, B4GALT3, PFDN5, SRSF4, DDX5, EIF4EBP1, RHBDD2, KLK10, FAM24A, GPN2, CTR9, FABP1, THAP5, ITFG2,
AKAP9, SLC35A3, H4C1, PLEKHH3, CEBPZ, TAPBP, DES, SLC9A6, LRRC41, MAST2, LOC100270746, NUFIP1, CEP19, BRK1, RNF146, RARB, LOC100289495, DNAJA3, POLR1D, CARMIL3, HPN, LAT2, GPR155, CDCA2, CARS2,
PAQR4, SIAH2, SNORD47, LOC150776, MXRA8, ABI2, C3orf52, DXO, FNDC11, CKB, ATPAF2, STX6, CXXC5, TENT2, ANXA6, RPS9, MCEE, G3BP2, STAT4, THEM4, CCDC112, PMF1-BGLAP, COX5B, EBI3, SDCBP,
JMJD1C, KLHL21, TCEAL1, MIR636, CFL1, PTPN22, OPA3, DIS3L, DOK2, TGFBR1, ICA1L, BBS1, CUL3, DSTYK, COPG1, ATP2A3, ART5, DEPDC4, PRDM1, AEBP2, CTXN1, SEC31A, MIR215, EXD2, TMEM267,
RELCH, SEPTIN10, LINC00482, KLHL26, SDF4, DHFR2, MZT1, CAPRIN2, SLC48A1, SNORA25, DNAJC22, ARID1B, MIR7-3HG, TFIP11, STARD7, NUP153, POLR2I, HINT3, CHEK2, ARMCX5-GPRASP2, TBX18, TEN1-CDK3, SETX, BARHL1, ADH5,
PSD, CXCL12, GTPBP6, CYC1, PNN, SERPINB6, RAVER2, CLEC11A, IER2, LETMD1, RAB6A, IFI6, OXCT1, RPS10, OTUD6B, LRRC37A3, VCF2, ACBD5, ADRA2B, ARIH2OS, TAF10, METTL18, NRBF2, OLA1, S100A4,
C12orf60, SEC24C, PHF7, LYZ, CELF1, HNRNPA3, INTS10, CDK19, CAPN5, JAK1, MUS81, ARPC5, LOC286367, PTPRS, FAM117B, ORAI3, CDC42, SNORA18, ABHD11, MPP1, SFT2D3, LKAAEAR1, PDE6D, KIF1B, GART,
SNORD16, SLC25A24, POLR1C, LRRC8A, ANKIB1, NT5M, RELA, NSMCE2, KCTD6, LYRM1, SNAI1, JOSD1, MST1P2, LOC100133315, FN3KRP, CASC2, ENO2, ARF5, MC1R, SPATS2, SLC25A4, RFX5, GFPT2, SRM, BTBD2,
ESPN, TNS2, PSMD8, SSBP1, ALDH3A2, RPS6KA3, COL27A1, GSN, CCL24, LINC00596, BLOC1S5, ESPNL, SMURF1, FANCL, PHF14, INPP1, MIR181C, RGL2, C8orf74, GXYLT2, RBM22, NSA2, AP3S2, NABP2, FBXL9P,
GNG3, DCAF6, OGFR, ERAP1, SLC22A3, POLE2, TGIF2-RAB5IF, FKBP1A-SDCBP2, CDT1, ATP6V1B2, MMS19, FTO, FUNDC1, IL12B, ACADM, BCL9L, SNORA17A, RDH10, PPP1CC, RAB9A, LGALS3BP, TNFAIP8L2-SCNM1, DDX17, SF3B1, RPRD1A
